Organism: Candida albicans SC5314
Source: Gene Ontology annotations
Aspect: cellular component
Evidence codes: IBA biological aspect of ancestor

Genes annotated directly (1):
- HEX3: part of, IBA

GO term: SUMO-targeted ubiquitin ligase complex
A nuclear ubiquitin ligase complex that specifically targets SUMOylated proteins; the complex is formed of homodimers or heterodimers of RNF4 family ubiquitin ligases and is conserved in eukaryotes.
Identifier: GO:0033768
Parent terms: is a nuclear ubiquitin ligase complex
